Phenotype: abnormal thymus physiology
Species: Mus musculus
Database: Mouse Genome Informatics, Mammalian Phenotype annotations of single-gene genotypes
Description: any functional anomaly of the primary lymphoid organ that is required for immune system development
Identifier: MP:0003763
Parent terms: is a abnormal hematopoietic system physiology; is a abnormal immune organ physiology; is a abnormal endocrine gland physiology
Child terms with annotated genes: abnormal thymus involution (15); abnormal thymocyte activation (20); abnormal thymocyte apoptosis (45); abnormal thymus apoptosis (3)

Genes whose perturbation gives this phenotype (10):
- Aire (autoimmune regulator): Aire<tm2Mmat>/Aire<tm2Mmat> PMID:19015306
- Cbx4 (chromobox 4): Cbx4<tm1.2Gxu>/Cbx4<tm1.2Gxu> PMID:23362346
- Ccnt1 (cyclin T1): Ccnt1<Gt(RRR115)Byg>/Ccnt1<Gt(RRR115)Byg> PMID:17938200
- Cdkn1a (cyclin dependent kinase inhibitor 1A): Cdkn1a<tm1Tyj>/Cdkn1a<tm1Tyj> PMID:11507077
- Esr1 (estrogen receptor 1 (alpha)): Esr1<tm1.1Mma>/Esr1<tm1.1Mma> PMID:21444817; Esr1<tm1Ksk>/Esr1<tm1Ksk> PMID:10510352; Esr1<tm1.1Ohl>/Esr1<tm1.1Ohl> PMID:21444817
- Lama2 (laminin, alpha 2): Lama2<tm1Stk>/Lama2<tm1Stk> PMID:10792494
- Lig1 (ligase I, DNA, ATP-dependent): Lig1<tm3Dwm>/Lig1<tm3Dwm> PMID:12124343
- Lrrc8a (leucine rich repeat containing 8A VRAC subunit A): Lrrc8a<tm1.1Geha>/Lrrc8a<tm1.1Geha> PMID:24752297
- Nfkb2 (nuclear factor of kappa light polypeptide gene enhancer in B cells 2, p49/p100): Nfkb2<Lym1>/Nfkb2<Lym1> PMID:18025196
- Trp53 (transformation related protein 53): Trp53<tm1Brd>/Trp53<tm1Brd> PMID:21127973; Trp53<tm7.1Xu>/Trp53<tm7.1Xu> PMID:19881536; Trp53<tm7.1Xu>/Trp53<+> PMID:19881536; 1 more

Further genes annotated to more specific terms (75):
- Bcl11b (B cell leukemia/lymphoma 11B)
- Bcl2 (B cell leukemia/lymphoma 2)
- Bcl2l11 (BCL2 like 11)
- Birc6 (baculoviral IAP repeat-containing 6)
- Bmi1 (Bmi1 proto-oncogene, polycomb ring finger)
- Braf (B-Raf proto-oncogene, serine/threonine kinase)
- Cacna2d2 (calcium channel, voltage-dependent, alpha 2/delta subunit 2)
- Cacnb4 (calcium channel, voltage-dependent, beta 4 subunit)
- Casp9 (caspase 9)
- Cd247 (CD247 antigen)
- Cdk6 (cyclin dependent kinase 6)
- Cftr (CF transmembrane conductance regulator)
- Cops6 (COP9 signalosome subunit 6)
- Coro1a (coronin, actin binding protein 1A)
- Dnmt3b (DNA methyltransferase 3B)
- Dtx1 (deltex 1, E3 ubiquitin ligase)
- Ets1 (Ets proto-oncogene 1, transcription factor)
- Faim (Fas apoptotic inhibitory molecule)
- Fas (Fas cell surface death receptor)
- Fyn (Fyn proto-oncogene, Src family tyrosine kinase)
- Gt(ROSA)26Sor (gene trap ROSA 26, Philippe Soriano)
- Hr (Hr, lysine demethylase and nuclear receptor corepressor)
- Ikzf1 (IKAROS family zinc finger 1)
- Il15ra (interleukin 15 receptor, alpha chain)
- Il2 (interleukin 2)
- Il21r (interleukin 21 receptor)
- Il2rg (interleukin 2 receptor, gamma chain)
- Il6st (interleukin 6 signal transducer)
- Ing1 (inhibitor of growth family, member 1)
- Itpkb (inositol 1,4,5-trisphosphate 3-kinase B)
- Klf13 (Kruppel-like transcription factor 13)
- Lat (linker for activation of T cells)
- Lck (lck proto-oncogene, Src family tyrosine kinase)
- Lcn2 (lipocalin 2)
- Lcp2 (lymphocyte cytosolic protein 2)
- Map2k6 (mitogen-activated protein kinase kinase 6)
- Mdm2 (MDM2 proto-oncogene)
- Mdm4 (MDM4 regulator of p53)
- Mirc14
- Mirc33
- Nfatc2 (nuclear factor of activated T cells, cytoplasmic, calcineurin dependent 2)
- Nfkbid (nuclear factor of kappa light polypeptide gene enhancer in B cells inhibitor, delta)
- Nhej1 (non-homologous end joining factor 1)
- Nr3c1 (nuclear receptor subfamily 3, group C, member 1)
- Orai1 (ORAI calcium release-activated calcium modulator 1)
- Parl (presenilin associated, rhomboid-like)
- Perp (PERP, TP53 apoptosis effector)
- Pnp (purine-nucleoside phosphorylase)
- Pole3 (polymerase (DNA directed), epsilon 3 (p17 subunit))
- Polg (polymerase (DNA directed), gamma)
- Prkdc (protein kinase, DNA activated, catalytic polypeptide)
- Ptpn2 (protein tyrosine phosphatase, non-receptor type 2)
- Ptpn22 (protein tyrosine phosphatase, non-receptor type 22 (lymphoid))
- Ptprc (protein tyrosine phosphatase receptor type C)
- Rap1gds1 (RAP1, GTP-GDP dissociation stimulator 1)
- Ripk1 (receptor (TNFRSF)-interacting serine-threonine kinase 1)
- Rnf8 (ring finger protein 8)
- Rorc (RAR-related orphan receptor gamma)
- Rps27l (ribosomal protein S27-like)
- Runx1 (runt related transcription factor 1)
- Smad3 (SMAD family member 3)
- St14 (suppression of tumorigenicity 14 (colon carcinoma))
- Stat3 (signal transducer and activator of transcription 3)
- Stk38 (serine/threonine kinase 38)
- Stub1 (STIP1 homology and U-Box containing protein 1)
- tb (tumbler)
- Tiparp (TCDD-inducible poly(ADP-ribose) polymerase)
- Tle4 (transducin-like enhancer of split 4)
- Tmem109 (transmembrane protein 109)
- Traf2 (TNF receptor-associated factor 2)
- Trp73 (transformation related protein 73)
- Twsg1 (twisted gastrulation BMP signaling modulator 1)
- Usp4 (ubiquitin specific peptidase 4)
- Was (Wiskott-Aldrich syndrome)
- Zap70 (zeta-chain (TCR) associated protein kinase)
